# NONMMUG007030

Organism: Mus musculus
Source: miEAA, NPInter mature

microRNAs (5):
mmu-miR-204-5p, mmu-miR-211-5p, mmu-miR-326-3p, mmu-miR-330-5p, mmu-miR-331-3p
